Organism: Homo sapiens
Source: Enrichr library lncHUB lncRNA Co-Expression
Set type: genes whose expression correlates most with the named gene across public RNA-seq samples
Resource: https://amp.pharm.mssm.edu/lnchub/

Genes (100):
- AARD (alanine and arginine rich domain containing protein)
- ACTL8 (actin like 8)
- ACTR3B (actin related protein 3B)
- APOBEC3B (apolipoprotein B mRNA editing enzyme catalytic subunit 3B)
- ARL9 (ARF like GTPase 9)
- ART3 (ADP-ribosyltransferase 3 (inactive))
- B4GALT2 (beta-1,4-galactosyltransferase 2)
- BOLA1 (bolA family member 1)
- BYSL (bystin like)
- C18ORF21
- C2CD4D (C2 calcium dependent domain containing 4D)
- CALB2 (calbindin 2)
- CALML5 (calmodulin like 5)
- CDC123 (cell division cycle 123)
- CDK2AP1 (cyclin dependent kinase 2 associated protein 1)
- CHAF1B (chromatin assembly factor 1 subunit B)
- CHI3L2 (chitinase 3 like 2)
- CRHR1 (corticotropin releasing hormone receptor 1)
- CT83 (cancer/testis antigen 83)
- DAP3 (death associated protein 3)
- EFNA4 (ephrin A4)
- EFNA5 (ephrin A5)
- ELF5 (E74 like ETS transcription factor 5)
- EN1 (engrailed homeobox 1)
- ENY2 (ENY2 transcription and export complex 2 subunit)
- ETV3L (ETS variant transcription factor 3 like)
- FBXO32 (F-box protein 32)
- FKBPL (FKBP prolyl isomerase like)
- FLAD1 (flavin adenine dinucleotide synthetase 1)
- FOXC1 (forkhead box C1)
- GABRP (gamma-aminobutyric acid type A receptor subunit pi)
- GASK1A (golgi associated kinase 1A)
- GTPBP4 (GTP binding protein 4)
- HAPLN3 (hyaluronan and proteoglycan link protein 3)
- HDGF (heparin binding growth factor)
- HOMER3 (homer scaffold protein 3)
- HORMAD1 (HORMA domain containing 1)
- HRCT1 (histidine rich carboxyl terminus 1)
- IFNA10 (interferon alpha 10)
- IL34 (interleukin 34)
- ILF2 (interleukin enhancer binding factor 2)
- JMJD4 (jumonji domain containing 4)
- KRT23 (keratin 23)
- KRT81 (keratin 81)
- KRT83 (keratin 83)
- LRRC14B (leucine rich repeat containing 14B)
- MESP2 (mesoderm posterior bHLH transcription factor 2)
- MFGE8 (milk fat globule EGF and factor V/VIII domain containing)
- MORC2 (MORC family CW-type zinc finger 2)
- MRPL15 (mitochondrial ribosomal protein L15)
- MRPL9 (mitochondrial ribosomal protein L9)
- MRPS21 (mitochondrial ribosomal protein S21)
- MTERF3 (mitochondrial transcription termination factor 3)
- MYBL1 (MYB proto-oncogene like 1)
- NR2C2AP (nuclear receptor 2C2 associated protein)
- NUDT5 (nudix hydrolase 5)
- OR2S2 (olfactory receptor family 2 subfamily S member 2)
- OR9G4 (olfactory receptor family 9 subfamily G member 4)
- PADI2 (peptidyl arginine deiminase 2)
- PAPSS1 (3'-phosphoadenosine 5'-phosphosulfate synthase 1)
- PFDN2 (prefoldin subunit 2)
- PLAAT1 (phospholipase A and acyltransferase 1)
- POLR1E (RNA polymerase I subunit E)
- PRCC (proline rich mitotic checkpoint control factor)
- PRELID3A (PRELI domain containing 3A)
- PSMB4 (proteasome 20S subunit beta 4)
- RAD21 (RAD21 cohesin complex component)
- RAD51B (RAD51 paralog B)
- RASD2 (RASD family member 2)
- RBM34 (RNA binding motif protein 34)
- RFC2 (replication factor C subunit 2)
- ROPN1 (rhophilin associated tail protein 1)
- ROPN1B (rhophilin associated tail protein 1B)
- RRP1 (ribosomal RNA processing 1)
- RSU1 (Ras suppressor protein 1)
- RTP4 (receptor transporter protein 4)
- SAYSD1 (SAYSVFN motif domain containing 1)
- SCNM1 (sodium channel modifier 1)
- SERTAD4 (SERTA domain containing 4)
- SFT2D2 (SFT2 domain containing 2)
- SHC4 (SHC adaptor protein 4)
- SNAP47 (synaptosome associated protein 47)
- SPAAR (small regulatory polypeptide of amino acid response)
- TASOR2 (transcription activation suppressor family member 2)
- TBX19 (T-box transcription factor 19)
- TFAP2C (transcription factor AP-2 gamma)
- TIMM17A (translocase of inner mitochondrial membrane 17A)
- TINCR (TINCR ubiquitin domain containing)
- TIPRL (TOR signaling pathway regulator)
- TM4SF1 (transmembrane 4 L six family member 1)
- TMPRSS3 (transmembrane serine protease 3)
- TMSB15B (thymosin beta 15B)
- TOMM6 (translocase of outer mitochondrial membrane 6)
- TRIM47 (tripartite motif containing 47)
- TRIM65 (tripartite motif containing 65)
- TSPYL5 (TSPY like 5)
- UCK2 (uridine-cytidine kinase 2)
- USP1 (ubiquitin specific peptidase 1)
- VGLL1 (vestigial like family member 1)
- XAGE2 (X antigen family member 2)

Gene list: LINC01956
